Organism: Homo sapiens
Source: Enrichr library Rummagene transcription factors
Set type: gene sets mined from supplementary tables of open-access papers
Resource: https://rummagene.com/

Genes (58):
- DENND4B (DENN domain containing 4B)
- B4GALT1 (beta-1,4-galactosyltransferase 1)
- CACNA1D (calcium voltage-gated channel subunit alpha1 D)
- PIM3 (Pim-3 proto-oncogene, serine/threonine kinase)
- KCP (kielin cysteine rich BMP regulator)
- HIF1A (hypoxia inducible factor 1 subunit alpha)
- DVL3 (dishevelled segment polarity protein 3)
- LPP (LIM domain containing preferred translocation partner in lipoma)
- USF3 (upstream transcription factor family member 3)
- GRM6 (glutamate metabotropic receptor 6)
- MEF2D (myocyte enhancer factor 2D)
- WFDC1 (WAP four-disulfide core domain 1)
- MAP3K8 (mitogen-activated protein kinase kinase kinase 8)
- VAV3 (vav guanine nucleotide exchange factor 3)
- SKIL (SKI like proto-oncogene)
- ATAD2B (ATPase family AAA domain containing 2B)
- TSC22D2 (TSC22 domain family member 2)
- CGNL1 (cingulin like 1)
- WASHC4 (WASH complex subunit 4)
- FBLIM1 (filamin binding LIM protein 1)
- RAP2C (RAP2C, member of RAS oncogene family)
- USP8 (ubiquitin specific peptidase 8)
- DDIT3 (DNA damage inducible transcript 3)
- SLC35F5 (solute carrier family 35 member F5)
- BMP2K (BMP2 inducible kinase)
- BRD2 (bromodomain containing 2)
- RLIM (ring finger protein, LIM domain interacting)
- WHR1 (winged helix repair factor 1)
- FOSL2 (FOS like 2, AP-1 transcription factor subunit)
- ITSN2 (intersectin 2)
- REL (REL proto-oncogene, NF-kB subunit)
- SAG (S-antigen visual arrestin)
- FAM91A1 (family with sequence similarity 91 member A1)
- ZNRF2 (zinc and ring finger 2)
- RELCH (RAB11 binding and LisH domain, coiled-coil and HEAT repeat containing)
- LONRF1 (LON peptidase N-terminal domain and ring finger 1)
- EMP2 (epithelial membrane protein 2)
- SMURF1 (SMAD specific E3 ubiquitin protein ligase 1)
- PPP2R2C (protein phosphatase 2 regulatory subunit Bgamma)
- SLC1A2 (solute carrier family 1 member 2)
- RNF152 (ring finger protein 152)
- TEP1 (telomerase associated protein 1)
- NFKBIB (NFKB inhibitor beta)
- FSIP2 (fibrous sheath interacting protein 2)
- USP49 (ubiquitin specific peptidase 49)
- MIDEAS (mitotic deacetylase associated SANT domain protein)
- NR1H2 (nuclear receptor subfamily 1 group H member 2)
- KLB (klotho beta)
- PKD1L2 (polycystin 1 like 2 (gene/pseudogene))
- PNPLA8 (patatin like domain 8, phospholipase A2)
- SLC60A2 (solute carrier family 60 member 2)
- GZF1 (GDNF inducible zinc finger protein 1)
- NAPG (NSF attachment protein gamma)
- EFCAB11 (EF-hand calcium binding domain 11)
- CFAP74 (cilia and flagella associated protein 74)
- DAND5 (DAN domain BMP antagonist family member 5)
- U2AF1 (U2 small nuclear RNA auxiliary factor 1)
- FEM1C (fem-1 homolog C)

Gene list: PMC4196925-pone.0109760.s005.xlsx-Supp Table 1 Genes In Immune mo-SKIL Mod SKIL
Study: PMC4196925
